rassf3
Homo sapiens, Harmonizome dataset GeneRIF Biological Term Annotations

Ras association (RalGDS/AF-6) domain family member 3. The RAS oncogene (MIM 190020) is mutated in nearly one-third of all human cancers. Members of the RAS superfamily are plasma membrane GTP-binding proteins that modulate intracellular signal transduction pathways. A subfamily of RAS effectors, including RASSF3, share a RAS association (RA) domain.[supplied by OMIM, Jul 2003] (NCBI Entrez Gene Database, 283349)

Set type: biological term
Association: gene-biological term associations from literature-supported statements describing functions of genes
Measurement: association by literature curation

Genes (2):
RASSF3, TP53
